# EML4

Organism: Homo sapiens
Source: Harmonizome dataset NURSA Protein-Protein Interactions
Set type: interacting protein
Association: protein-protein associations by co-occurrence of proteins in complexes recovered using IP-MS
Measurement: protein complex by immuno-precipitation followed by mass spectrometry

echinoderm microtubule associated protein like 4. This gene is a member of the echinoderm microtubule associated protein-like family. The encoded WD-repeat protein may be involved in microtubule formation. Abnormal fusion of parts of this gene with portions of the anaplastic lymphoma receptor tyrosine kinase gene, which generates EML4-ALK fusion transcripts, is one of the primary mutations associated with non-small cell lung cancer. Alternative splicing of this gene results in two transcript variants. [provided by RefSeq, Jan 2015] (NCBI Entrez Gene Database, 27436)

Genes (1):
EML2

Link: http://www.ncbi.nlm.nih.gov/gene/27436
